Curated Gene Ontology annotations of one organism
Evidence codes: ISS sequence or structural similarity

nucleus (cellular component, GO:0005634)
- SSL2 (General transcription and DNA repair factor IIH helicase/translocase subunit XPB): located in, ISS
- HSF (Probable heat shock transcription factor): located in, ISS

3'-5' DNA helicase activity (molecular function, GO:0043138)
- SSL2: enables, ISS

ATP hydrolysis activity (molecular function, GO:0016887)
- SSL2: enables, ISS

DNA endonuclease activity (molecular function, GO:0004520)
- SPO11 (Probable meiosis-specific protein SPO11 homolog): enables, ISS

glutamine-tRNA ligase activity (molecular function, GO:0004819)
- NCER_100619 (Probable glutamine--tRNA ligase): enables, ISS

magnesium ion binding (molecular function, GO:0000287)
- NCER_100038 (Probable phenylalanine--tRNA ligase alpha subunit): enables, ISS
- NCER_101490 (Probable phenylalanine--tRNA ligase beta subunit): enables, ISS

Organism: Vairimorpha ceranae BRL01
